# GOBP_REGULATION_OF_UBIQUITIN_PROTEIN_LIGASE_ACTIVITY

Organism: Mus musculus
Source: MSigDB 2026.2.Mm, GO biological process

regulation of ubiquitin protein ligase activity

Members (14):
- Bsn (bassoon)
- Cdc14b (CDC14 cell division cycle 14B)
- Cdc20 (cell division cycle 20)
- Cdkn2a (cyclin dependent kinase inhibitor 2A)
- Dnm1l (dynamin 1-like)
- Epm2a (epilepsy, progressive myoclonic epilepsy, type 2 gene alpha)
- Fbxo5 (F-box protein 5)
- Fzr1 (fizzy and cell division cycle 20 related 1)
- Mad2l1 (MAD2 mitotic arrest deficient-like 1)
- Mad2l2 (MAD2 mitotic arrest deficient-like 2)
- Mastl (microtubule associated serine/threonine kinase-like)
- Pclo (piccolo (presynaptic cytomatrix protein))
- Ube2s (ubiquitin-conjugating enzyme E2S)
- Usp44 (ubiquitin specific peptidase 44)

Exact source: GO:1904666
